# vertebral body

Organism: Mus musculus
Source: Alliance of Genome Resources curated wild-type expression
Aspect: anatomical structure

Genes expressed here (1):
- Matn4 (matrilin 4): (TS27, immunohistochemistry) PMID:11279097

Identifier: EMAPA:36588
Parent terms: part of vertebra
